ITPR2
Homo sapiens, miEAA, NPInter mature

microRNAs (16):
hsa-miR-1202, hsa-miR-200b-3p, hsa-miR-200c-3p, hsa-miR-216a-3p, hsa-miR-27b-3p, hsa-miR-29a-3p, hsa-miR-3154, hsa-miR-324-3p, hsa-miR-3681-3p, hsa-miR-4261, hsa-miR-429, hsa-miR-508-3p, hsa-miR-568, hsa-miR-619-3p, hsa-miR-877-3p, hsa-miR-944
